Set: GOBP_EXTRACELLULAR_TRANSPORT
Species: Homo sapiens
Database: MSigDB 2026.2.Hs, GO biological process
Description: extracellular transport
Exact source: GO:0006858

Members (24):
ADCY10, AQP4, ARRDC1, CABYR, CCDC39, CCDC40, CFAP53, DNAAF1, DNAAF11, DNAAF19, DNAAF2, DNAAF4, NEK10, NHERF1, NPHP3, ODAD4, OFD1, RFX3, ROPN1L, SPA17, SPAG17, SPEF2, TSG101, WWP2
